# Recruitment and ATM-mediated phosphorylation of repair and signaling proteins at DNA double strand breaks

Organism: Rattus norvegicus
Source: Reactome, Enrichment Map gene sets
Note: members projected from human orthologs

Genes (51):
- Bard1 (BRCA1 associated RING domain 1)
- H2ax (H2A.X variant histone)
- Rnf8 (ring finger protein 8)
- Brca1 (BRCA1, DNA repair associated)
- Babam2 (BRISC and BRCA1 A complex member 2)
- Mre11 (MRE11 double strand break repair nuclease)
- H2bc1 (H2B clustered histone 1)
- Mapk8 (mitogen-activated protein kinase 8)
- Baz1b (bromodomain adjacent to zinc finger domain, 1B)
- Tp53bp1 (tumor protein p53 binding protein 1)
- Tp53 (tumor protein p53)
- Abraxas1 (abraxas 1, BRCA1 A complex subunit)
- Eya1 (EYA transcriptional coactivator and phosphatase 1)
- Rad50 (RAD50 double strand break repair protein)
- Ubxn1 (UBX domain protein 1)
- Atm (ATM serine/threonine kinase)
- Ubb (ubiquitin B)
- Apbb1 (amyloid beta precursor protein binding family B member 1)
- Pias4 (protein inhibitor of activated STAT, 4)
- Eya4 (EYA transcriptional coactivator and phosphatase 4)
- Brcc3 (BRCA1/BRCA2-containing complex subunit 3)
- Ubbl1 (ubiquitin B like 1)
- Kdm4b (lysine demethylase 4B)
- Abl1 (ABL proto-oncogene 1, non-receptor tyrosine kinase)
- Kdm4a (lysine demethylase 4A)
- Hist1h2bc
- H4c1 (H4 clustered histone 1)
- Sumo1 (small ubiquitin-like modifier 1)
- Kat5 (lysine acetyltransferase 5)
- Mdc1 (mediator of DNA damage checkpoint 1)
- ENSRNOG00000066901
- Herc2 (HECT and RLD domain containing E3 ubiquitin protein ligase 2)
- Smarca5 (SNF2 related chromatin remodeling ATPase 5)
- Eya3 (EYA transcriptional coactivator and phosphatase 3)
- Ube2v2 (ubiquitin conjugating enzyme E2 V2)
- Eya2 (EYA transcriptional coactivator and phosphatase 2)
- Uimc1 (ubiquitin interaction motif containing 1)
- Rps27a (ribosomal protein S27a)
- Rnf168 (ring finger protein 168)
- Chek2 (checkpoint kinase 2)
- Nbn (nibrin)
- Hist1h2bq (histone cluster 1 H2B family member Q)
- Bap1 (BRCA1 associated deubiquitinase 1)
- Ube2i (ubiquitin-conjugating enzyme E2I)
- Ppp5c (protein phosphatase 5, catalytic subunit)
- H2bc27 (H2B clustered histone 27)
- Hist1h2bo (histone cluster 1 H2B family member O)
- Ubc (ubiquitin C)
- H2bc12 (H2B clustered histone 12)
- Babam1 (BRISC and BRCA1 A complex member 1)
- Nsd2 (nuclear receptor binding SET domain protein 2)

Identifier: 10183767
